Disease: Immunodeficiency due to a classical component pathway complement deficiency
Species: Homo sapiens
Database: Orphanet rare diseases and associated genes
Description: A rare primary immunodeficiency due to a deficiency in either complement components C1q, C1r, C1s, C2 or C4 characterized by increased susceptibility to bacterial infections, particularly with encapsulated bacteria, and increased risk for autoimmune disease. Most commonly, these include systemic lupus erythematosus (SLE), SLE-like disease, Henoch-Schonlein purpura, polymyositis and arthralgia. Disease severity is variable and dependent on the complement affected.
Identifier: ORPHA:169147
Parent terms: is a Immunodeficiency due to a complement cascade component deficiency

Associated genes (8):
- C2 (complement C2): disease-causing germline mutation(s)
- C4A (complement C4A (Chido/Rodgers blood group)): disease-causing germline mutation(s)
- C1QA (complement C1q A chain): disease-causing germline mutation(s)
- C1S (complement C1s): disease-causing germline mutation(s)
- C4B (complement C4B (Chido/Rodgers blood group)): disease-causing germline mutation(s)
- C1R (complement C1r): disease-causing germline mutation(s), PMID:22773339
- C1QC (complement C1q C chain): disease-causing germline mutation(s)
- C1QB (complement C1q B chain): disease-causing germline mutation(s)
